Organism: Homo sapiens
Source: Enrichr library GeDiPNet 2023
Set type: genes associated with a disease
Resource: http://gedipnet.bicnirrh.res.in/

Genes (43):
- AGL (amylo-alpha-1,6-glucosidase and 4-alpha-glucanotransferase)
- AGPAT2 (1-acylglycerol-3-phosphate O-acyltransferase 2)
- BMPR2 (bone morphogenetic protein receptor type 2)
- BRAF (B-Raf proto-oncogene, serine/threonine kinase)
- BSCL2 (BSCL2 lipid droplet biogenesis associated, seipin)
- CACNA1D (calcium voltage-gated channel subunit alpha1 D)
- CAV1 (caveolin 1)
- CAVIN1 (caveolae associated protein 1)
- CHST3 (carbohydrate sulfotransferase 3)
- COLQ (collagen like tail subunit of asymmetric acetylcholinesterase)
- DYSF (dysferlin)
- FHL1 (four and a half LIM domains 1)
- FOS (Fos proto-oncogene, AP-1 transcription factor subunit)
- GPR101 (G protein-coupled receptor 101)
- GYG1 (glycogenin 1)
- LAMB2 (laminin subunit beta 2)
- LEPR (leptin receptor)
- LMNA (lamin A/C)
- MYBPC3 (myosin binding protein C3)
- MYH7 (myosin heavy chain 7)
- NIPBL (NIPBL cohesin loading factor)
- NOD2 (nucleotide binding oligomerization domain containing 2)
- NONO (non-POU domain containing octamer binding)
- NOTCH1 (notch receptor 1)
- NSMCE2 (NSE2 SUMO ligase component of SMC5/6 complex)
- PIGN (phosphatidylinositol glycan anchor biosynthesis class N)
- PKHD1 (PKHD1 ciliary IPT domain containing fibrocystin/polyductin)
- PMM2 (phosphomannomutase 2)
- PPARG (peroxisome proliferator activated receptor gamma)
- PTPN11 (protein tyrosine phosphatase non-receptor type 11)
- RPL5 (ribosomal protein L5)
- SELENON (selenoprotein N)
- SFTPB (surfactant protein B)
- SGCD (sarcoglycan delta)
- SGCG (sarcoglycan gamma)
- SLC25A20 (solute carrier family 25 member 20)
- SLC2A10 (solute carrier family 2 member 10)
- STAMBP (STAM binding protein)
- TGFA (transforming growth factor alpha)
- TNNI3 (troponin I3, cardiac type)
- TTN (titin)
- VIPAS39 (VPS33B interacting protein, apical-basolateral polarity regulator, spe-39 homolog)
- VPS33B (VPS33B late endosome and lysosome associated)

Set: Ventricular Hypertrophy
